Disease: primary ciliary dyskinesia 43
Species: Homo sapiens
Database: Alliance of Genome Resources disease annotations
Description: A primary ciliary dyskinesia characterized by reduced generation of multiple motile cilia, onset of respiratory insufficiency soon after birth, recurrent upper and lower respiratory infections,variable infertility, and laterality defects in about half of patients that has material basis in heterozygous mutation in FOXJ1 on chromosome 17q25.1.
Identifier: DOID:0111856
Synonyms: CILD43; FOXJ1-RELATED DISORDER; primary ciliary dyskinesia 43 with or without situs inversus
Parent terms: is a autosomal dominant disease; is a primary ciliary dyskinesia
Evidence codes: IAGP association of genotype and phenotype; IEA electronic annotation

Associated genes (1):
- FOXJ1 (forkhead box J1): implicated via orthology, IEA based on Foxj1 (Mmu) | implicated, IAGP
